Coluber constrictor: curated Gene Ontology annotations
Source: UniProt-GOA
Evidence codes: ISS sequence or structural similarity

mitochondrial inner membrane (cellular component, GO:0005743)
- MT-CYB (Cytochrome b): located in, ISS
